# regulation of interleukin-10 production

Organism: Macaca mulatta
Source: Gene Ontology annotations
Aspect: biological process
Evidence codes: IEA electronic annotation; ISS sequence or structural similarity

Any process that modulates the frequency, rate, or extent of interleukin-10 production.

Genes annotated directly (2):
- CD47 (CD47 molecule): involved in, IEA
- drb1: involved in, ISS

Further genes annotated to more specific terms (35):
F2RL1, TRIB2, PDCD1LG2, PIBF1, TNFRSF21, LILRB1, VSIR, CD274, CD40LG, TLR9, IRF4, SYK, INAVA, TREM2, IL12B, IL4, IL13, DLL1, PYCARD, IL6, FOXP3, CD28, PLCG2, TLR4, ISG15,
STAT3, AGER, LILRA5, IL23R, IL23A, PRKCZ, THBS1, CD46, TIGIT, CLEC7A

Identifier: GO:0032653
Synonyms: regulation of IL-10 production
Parent terms: is a regulation of cytokine production
Regulates: regulates interleukin-10 production
Child terms with annotated genes: negative regulation of interleukin-10 production (13); positive regulation of interleukin-10 production (25)
